# ICK

Organism: Homo sapiens
Source: miEAA, NPInter mature

microRNAs (38):
- hsa-miR-1200
- hsa-miR-1255a
- hsa-miR-1255b-5p
- hsa-miR-1256
- hsa-miR-1272
- hsa-miR-134-5p
- hsa-miR-181b-5p
- hsa-miR-181d-5p
- hsa-miR-200c-3p
- hsa-miR-202-3p
- hsa-miR-3065-3p
- hsa-miR-30a-3p
- hsa-miR-30b-3p
- hsa-miR-30c-1-3p
- hsa-miR-30d-3p
- hsa-miR-30e-3p
- hsa-miR-3118
- hsa-miR-3121-3p
- hsa-miR-3134
- hsa-miR-3164
- hsa-miR-323a-3p
- hsa-miR-4251
- hsa-miR-4293
- hsa-miR-4324
- hsa-miR-4458
- hsa-miR-4500
- hsa-miR-511-5p
- hsa-miR-515-3p
- hsa-miR-519e-3p
- hsa-miR-543
- hsa-miR-550a-3p
- hsa-miR-582-3p
- hsa-miR-614
- hsa-miR-616-3p
- hsa-miR-802
- hsa-miR-935
- hsa-miR-943
- hsa-miR-98-5p
